Phenotype: gall
Species: Drosophila melanogaster
Database: FlyBase phenotype annotations (phenotypic class, or the anatomical structure affected)
Description: A small region that protrudes from the superior-lateral tip of the lateral accessory lobe, just medial to the ventro-lateral protocerebrum and beneath the spur of the mushroom body. It is densely packed with synapses and sparsely surrounded by glia. Three distinct subunits can be recognized: ventral, dorsal and tip.
Identifier: FBbt:00040060
Synonyms: dorsal and ventral spindle bodies of IDFP; GA
Parent terms: is a synaptic neuropil domain; part of lateral domain of adult lateral accessory lobe

Genes whose perturbation gives this phenotype (1):
- inc (insomniac): inc<f00285> PMID:38498719
